FIGLA (Homo sapiens): relations recorded in curated interaction databases

FIGLA interacts with CCNL2 (BioGRID) [PMID 33961781]; HSPG2 (BioGRID) [PMID 33961781]; ID4 (BioGRID) [PMID 33961781]; LHX3 (IntAct/BioGRID) [PMID 32296183]; LHX6 (IntAct/BioGRID) [PMID 32296183]; LHX8 (IntAct/BioGRID) [PMID 32296183, 33961781]; MYF5 (IntAct/BioGRID) [PMID 32296183]; MYOD1 (IntAct/BioGRID) [PMID 32296183]; MYOG (IntAct/BioGRID) [PMID 32296183]; NES (BioGRID) [PMID 33961781]; SEPTIN14 (BioGRID) [PMID 33961781]; TCF12 (IntAct/BioGRID) [PMID 32296183, 33961781]; TCF23 (IntAct/BioGRID) [PMID 32296183]; TCF3 (BioGRID) [PMID 33961781]; TCF4 (IntAct/BioGRID) [PMID 32296183, 33961781]; TINAGL1 (BioGRID) [PMID 33961781].